# ORGANELLE SUBCOMPARTMENT

Organism: Homo sapiens
Source: Enrichr library COMPARTMENTS Curated 2025
Set type: proteins located in a subcellular compartment
Resource: https://compartments.jensenlab.org/Search

Genes (1000):
DNAJB2, CDK5RAP3, TEPSIN, RYR1, SLC39A13, FZD6, PIGK, POSTN, MTDH, TMBIM4, UFD1, NR3C2, FLVCR2, SCARB2, RAB8A, CLTCL1, MCFD2, OSBP, THADA, GJA1, UBE2J1, RHBDF1, ARFIP2, TMEM38A, ATP13A1,
TGFA, SLC39A9, ADGRG6, TMEM115, MARCHF1, MARCHF9, GNAS, RAB11A, SRP9, TMBIM6, SPTLC3, ABCD1, PLOD1, TECR, HSD17B12, CYP4F8, MBOAT2, ATF6B, PLEKHA8, CYP2R1, SC5D, HLA-B, SLN, DNAJB12, TMEM147,
KLHL41, BICD1, PNKD, FDFT1, SLC35B1, MGST2, ERP44, RAB6A, PDZD8, COPA, CYP4V2, SCAMP2, MGST3, DHRS7, SLC17A3, NECAB3, VPS51, SMIM30, ANXA7, FAM8A1, SFTPA1, MOSPD2, RAC2, ACSL3, KDELR3,
ERLIN2, CYP51A1, GPSM1, COG8, LPCAT4, RPS26, GCNT1, PIGQ, FAF1, STRIT1, PLA2G2A, RAB13, PIGL, CYP2A7, HM13, PLD2, STX5, APH1B, DERL1, SYVN1, AP1S3, MYORG, GOLGA4, SEC13, STT3B,
CYP4F2, SYT12, GGCX, GUCY2D, ATP2A2, FTCD, CASQ2, APP, DDRGK1, TMTC2, RTN3, SLC27A6, RPN1, CERKL, ARFIP1, UBC, VAPA, ATP6AP2, AGPAT3, HMOX1, VRK1, SLC9A8, RABEPK, UBQLN4, AZIN2,
OSBPL8, INPP5K, ELOVL2, VMP1, SLC27A3, TMEM129, VAMP7, PIGB, SELENON, SRD5A1, HOOK2, DNAJB14, CNST, BAIAP3, ULK1, AREG, UFL1, SMPD4, HSD3B7, FUT2, CLCN4, SEC14L2, EPHX1, HSD11B1, HLA-DQB2,
CYB5R3, AGPAT4, MBOAT4, ESYT1, ATG9B, MMP12, HLA-A, HLA-C, CHERP, AUP1, DPM1, TMEM67, MARCHF4, ALG14, UBIAD1, GRIN3A, TMEM86A, RAB27B, MPDU1, RBFOX1, TMEM68, B3GAT1, AMFR, CIMAP3, APOB,
ACER3, PIGX, CYP8B1, TRIM13, ZNRF4, RAB18, GDPD3, MGLL, TMEM258, WDR83OS, PLPP7, HLA-DQA2, CALR3, MS4A6A, RDH5, AP4E1, SFTPA2, CYP2F1, ATXN2, VMA21, BNIP3, VPS13C, BIRC6, CLIP3, PREB,
CYP3A43, FURIN, PRKD1, FUT4, SLC11A2, PIGG, MAP3K5, CYP2W1, HRAS, NOX5, SLC27A2, CYP4A11, BSG, TLR3, SELENOT, LMF1, SLC35D1, IGF2R, EMC8, CHST4, APOO, LRRC8E, GOLGA8N, ST3GAL3, EDEM1,
TRAPPC4, LRIT1, TMEM208, GOLGA3, RNF103, AP1G1, ACSL5, RAB10, DEGS1, CYBA, DTNBP1, RPS27A, CDIPT, LTC4S, ZC3H12A, LPGAT1, RNF43, SAMD8, HSD17B3, CERS3, CD59, RETREG3, CASQ1, ATP2A1, PTGS2,
PLK3, NAT8, TM6SF2, TLR9, CLSTN3, ATL2, PLA2G4A, TMEM165, CYP3A7-CYP3A51P, PIGP, PLPP6, ITPR3, DHRS3, FZR1, BCL11B, CPT1C, YIPF5, DNAJC16, SLC37A4, SCAP, AGMO, XYLT1, SLC37A2, SLC51A, YIPF1,
NCSTN, GOLGB1, DMPK, ZDHHC1, GPAA1, ALDH3A2, CLASP2, MOGS, INSIG1, REEP5, TAB1, GPAT3, DDOST, GCC1, SLC37A3, RDH16, UGT1A1, RIC3, AGPAT2, GOLPH3L, FMO5, CYP46A1, FMO4, CDK1, ATP7A,
RPS29, CAMLG, OSTC, TAPBP, GPER1, SLC30A7, MBOAT7, LCLAT1, CCDC91, RCE1, GRAMD2A, EXTL1, SLC27A4, OS9, COG3, CORO7-PAM16, UGT1A9, ALG1, CLTC, RSAD2, PHETA1, TRDN, SQLE, CYP1B1, SEC11A,
UBE2Z, TMEM33, MIA3, PIGA, VDAC2, LBR, EIF2AK3, RNF125, RHOC, HPN, TMX1, HSD11B2, CERS4, GRIN2C, RNF185, RHOBTB3, HHAT, RNF41, PGAP3, GOLT1A, SLC8A3, SPPL2A, UGT3A1, TLR7, CYP7A1,
CYP2A13, CYP7B1, ASAP1, UBE2J2, ATF6, ERGIC2, CYP4Z1, LPIN1, TMEM238L, TMPRSS3, PIGS, SELENOS, SRD5A2, CYP2C19, CYP1A1, FUT7, CALU, HLA-G, B4GALT1, SBF1, GALNT2, ERLIN1, POMT2, ATP9B, AP1AR,
CYP26B1, COPZ2, CYP2B6, RNF139, PRKD2, ZFYVE1, PCYT2, LPIN3, MYO18A, FMO3, AADAC, B3GALT6, NBEA, GGA3, SELENOI, GGA2, PIGZ, CDKAL1, ATG101, INSIG2, HSD17B2, STIM1, CYP4F12, RNF144A, SARAF,
PON3, CYP4F11, COPE, RAB30, ANKLE2, VPS52, UGT1A3, SFTPD, CALN1, IL15RA, DHRS7C, ERN1, KCNK12, SRI, EXT1, RASGRF2, STX8, UGT1A8, VPS53, CNIH1, PLN, SURF4, ARCN1, HLA-DQA1, TBXAS1,
IRGM, NSG2, HTR7, CTDNEP1, B4GALT7, APH1A, MLANA, STING1, SGPL1, ATG9A, BSCL2, RAB29, MACO1, OTULINL, CYB5R1, ITPR1, COG6, SEC23A, COG5, TAS2R16, GHITM, EMC4, TBC1D20, GRIN2A, WDR11,
TMEM39B, CHST2, HSD17B7, DERL3, DHCR24, RHOA, PIGU, XK, CANX, RTN4, ATP9A, AKAP9, RAB34, TMEM260, SLC9A7, SLC39A7, RDH14, PLP2, GOLGA8K, MARCHF6, NCEH1, NOMO2, TBC1D23, TMED3, GRIN2B,
RB1CC1, GPR108, OCA2, XBP1, EMC9, SPAST, CYP26C1, ANKS4B, USP19, SDR16C5, KPNB1, ZDHHC20, GJB1, PIGF, MRLN, TMEM170A, AGPAT1, CISD2, PARP16, SLC30A5, UBXN7, SEC24C, LDAF1, ORMDL3, RHBDD1,
NSDHL, FAM91A1, CA4, EMC1, MCTP1, TMED7, CYB5R2, PGAP2, SEC11C, CERS2, CYP21A2, GOLGA2, SPTLC2, COPZ1, MAN2A1, FKBP1C, AP4S1, ST3GAL4, COG7, CTAGE9, CABP7, STT3A, G6PC3, KCNK16, NCLN,
CNIH2, NOTCH3, ABCB9, TRAM1, PIGC, CYP3A4, FICD, KIF13A, ACSL4, RGPD1, PNPLA3, LGR5, PANX3, TMEM230, TMX2, CYP2U1, CFTR, LGR6, GORASP2, COPB1, TMEM14A, VPS13B, GCC2, PORCN, PTGDS,
UGT1A7, EXT2, LPCAT1, SNX9, PHETA2, COG4, PNPLA8, DHRS9, RELCH, MYRF, PIGW, APOL2, SERP1, IKBIP, RAB31, ELOVL5, CDC42, TOR1AIP2, VAPB, LMBR1L, BFAR, SLC36A2, KLHL20, PTGES, B3GLCT,
VAMP3, TLR8, VPS54, UBB, PTPN1, PCYT1A, NHLRC1, RNF186, MSMO1, MOGAT3, GOLGA6B, ARFGEF1, CYP39A1, MAGT1, CHAC1, CYB5R4, SPINK5, SELENOK, MAPK8IP1, PLPP3, BCL2, B4GALT3, PAFAH2, PLD4, ATP2C2,
BAX, PLAUR, CLTA, GRIA1, CERS1, UGT2B7, OSBPL6, DNAJC18, ARFRP1, RHBDF2, SIK2, UBXN8, GBA1, YIPF6, TMEM41B, DENND5A, MS4A7, CYP2S1, KDELR2, AGPAT5, PIGH, CD74, TMX3, RNF26, AP1M1,
MOXD1, SEC24B, NPLOC4, RIC1, GOLGA7, AP1S2, GSAP, TMED9, SGK1, VRK2, PEX16, DHDDS, DPM2, RAB11FIP3, EMC2, SEC24D, TMEM39A, COPG2, PLA2G4C, TREX1, HLA-F, MGST1, DPAGT1, KDELR1, TPTE2,
GJD3, NOTCH2, PYURF, EMC3, TUSC3, IRAG2, CREB3L3, PLOD3, BPNT2, CERS6, STX16, CERT1, SLC37A1, CRACR2A, RASGRP1, SCD, FZD9, SSR3, VKORC1, SFTPC, PPM1L, TMEM94, ATP2A3, SORL1, CYB5B,
PNPLA6, DERL2, HMOX2, GPAT4, TMEM86B, SRXN1, PTDSS1, GET3, ACER1, RPS28, STX17, SREBF2, PROS1, SVIP, AKR1B10, RETREG1, ABCB6, SPTSSA, RPL27, SSR2, ARFGEF2, CYP3A5, PON1, SRD5A3, EXTL2,
UGT2B17, HSD3B1, PIK3C2A, SSR1, PITPNB, BNIP1, LOC107987479, CEPT1, CHEK2, LMBRD1, SOAT2, GALNT1, CYP17A1, PI4K2A, MBLAC2, G6PC1, CHST7, SPCS3, RHOG, DAD1, TBL2, HSD3B2, G6PC2, IRAG1, DPY30,
COG2, ACSL6, HLA-DRB1, CYB5R5, SPTLC1, CIDEB, LPCAT3, IZUMO1, AP4B1, DPY19L3, HLA-DRB3, EXTL3, CD4, NOX4, PRKCSH, RAB9A, RAB7B, GPRIN1, ICMT, LMBR1, TANK, B2M, NOTCH4, FUT9, UNC93B1,
PLOD2, TMED2, VPS13A, MOGAT1, AP1B1, NEU4, RAB3GAP1, AP1S1, MMP1, POMGNT2, FITM1, DNM1L, ABCD4, FAF2, DCSTAMP, CLPTM1L, TMEM59, LYSET, ADPGK, PTGES2, ENTPD2, RDH11, XXYLT1, STIMATE, WIPI1,
AHCYL1, LPCAT2, SFTPB, POMK, SREBF1, PTGIS, RTN1, TEX264, PIGY, CYP2A6, PNPLA2, ABHD12, EMC7, HERPUD1, ABHD4, NRAS, UGT1A4, ATP7B, TMCO1, GRN, ASAP2, PGAP1, GRM6, CAV1, RPN2,
UGT1A10, DOLPP1, PDGFRA, VKORC1L1, NSG1, C2CD2L, CBY1, TMEM87A, TMED10, MUSK, TM4SF20, ARL5C, AP1M2, HLA-E, LRRC59, RPE65, RAB1B, SLC30A6, ESYT2, SPPL2C, ABCA1, PCYT1B, RNASE1, SEC31A, TAPBPL,
TEX261, RAB3GAP2, CYP4F22, DEGS2, MARCHF5, AKAP6, MMGT1, GRAMD1A, SEC22A, CYP2C9, LAMP2, STX10, POFUT2, SLC27A5, PLD3, YIPF2, NUS1, HSP90B1, RYR2, TMEM109, SEC24A, GBA2, TOR1A, ZDHHC2, TYRO3,
CHID1, ELOVL4, SLC26A9, UBA5, HACL2, PDIA6, WFS1, RDH10, CYP1A2, HLA-DPA1, SSR4, CYP2J2, SPTSSB, DNAAF6, DHRS4, ATL3, SLC2A4, FOLR2, DGAT2, ZFYVE27, TGOLN2, PIGV, DOLK, PTDSS2, UGT1A6,
CLCC1, MMP24, SEC14L3, GPHRA, IER3IP1, CLVS2, PMEL, HLA-DRB5, HID1, KRTCAP2, ATP2C1, MAP3K7, HTRA2, TM7SF2, OPTN, RNF5, NDST1, LPIN2, DNAJA1, SLC18A1, LMAN2L, EMC6, ASPH, STX18, HSPA5,
ALG13, ALG2, COPG1, TGFBI, PIGT, OCRL, B4GALT2, HLA-DRA, CYP2C8, DPM3, GOLGA1, FADS2, NCOA3, RYR3, PTGS1, UGT8, WLS, UBA52, ACSL1, NOTCH1, TMEM38B, PLCD4, ALG12, TMEM174, GRAMD1C,
CYP4B1, TMEM79, ALOX5AP, GET1, SCAMP5, PIGM, RNF183, SCD5, FMO1, POMT1, CYBB, CYP19A1, SLC24A5, FUT5, PPP1R15A, CYP2E1, UGT2B15, SLC35G1, EIPR1, LLGL1, CYP4F3, UBXN1, OST4, EMC10, SEC16A,
LRAT, SPPL2B, SPPL3, ST3GAL1, TSPAN32, PSENEN, BOK, SLC16A11, CNIH3, BACE1, FA2H, RINT1, ESYT3, CCDC47, ATG13, SOAT1, STS, CYP26A1, B3GALNT2, AP4M1, CREB3L4, ALG11, USP17L2, CLN3, COG1,
FCMR, ATG14, RAB43, GRAMD1B, RFT1, RAB14, PEMT, MBOAT1, FITM2, PIGO, USP6NL, PDIA5, PEDS1, KTN1, RAB21, HAS2, GOLPH3, SAR1B, TMEM178A, SLC33A1, GRIN2D, CYP2C18, COPB2, CLVS1, DNAJB9
